Chronic neutrophilic leukemia
Homo sapiens, Enrichr library Rare Diseases AutoRIF ARCHS4 Predictions

Set type: genes associated with a disease
Resource: https://amp.pharm.mssm.edu/geneshot/

Genes (200):
ABCA7 ABCC1 ACIN1 ACTR2 ADAR ADCY7 AKNA ANAPC2 ANXA11 AP5B1 APOBR ARAP1 ARHGAP27 ARHGAP30 ARHGAP4 ARHGAP45 ARHGEF1 ARHGEF11 ARHGEF18 ARHGEF2 ARRB2 ATP2A3 ATXN2L ATXN7L3 BCL3
CD4 CHST11 CLASRP CLCN7 CMTR1 CRTC2 CSK CSNK1G2 CTDSP1 CTSS CYTH1 DCAF15 DENND4B DENND5A DIAPH1 DNM2 DOCK2 DOCK8 EFHD2 EHBP1L1 EHD1 ELF4 ELL EMILIN2 EML3
ENGASE FAM53B FBRS FMNL1 FOSL2 FURIN GAK GMIP GNAI2 GRAMD1A GRK2 GRK6 GRN HCK HCLS1 HLA-A HLA-B HTT IGF2R IL10RA IL17RA IL4R ISY1-RAB43 ITGAX KCNAB2
KDM2A KDM5C KHNYN KLF13 LAMP1 LAPTM5 LCP1 LENG8 LGALS9 LILRB2 LRCH4 LYN MAN2B1 MAP3K3 MAPKAPK2 MCL1 MGAT1 MINK1 MLLT6 MOGS MSN MYH9 MYO1G MYO9B NADK
NBEAL2 NCF2 NCKAP1L NFKB2 NLRC5 NOD2 NOP9 NRROS NUCB1 OGFR OSCAR PACS1 PACSIN2 PARP10 PARVG PBX2 PHRF1 PICALM PIK3AP1 PIK3R5 PLCB2 PLEKHM2 PLEKHO2 PNPLA6 PPP1R18
PPP1R9B PPP6R1 PRKCD PSAP PTK2B PTPN6 RAB35 RAPGEF1 RASA3 RASSF5 RELB RELT REXO1 RIN3 RP11-488L18.4 RPS6KA1 SBF1 SBNO2 SEPTIN9 SF1 SH3BP1 SIPA1 SIRPA SLC15A3 SMAP2
SMCR8 SP1 SPI1 SRCAP SRRM2 STAT5A STAT5B STAT6 STK40 STX11 STXBP2 SUN2 SUPT6H SYK TAOK2 TAP1 TATDN2 TBC1D2B TCIRG1 TEP1 TGFB1 TGOLN2 THEMIS2 TLN1 TLR2
TMC6 TMEM127 TMEM259 TNFRSF14 TNFRSF1B TNIP1 TRAPPC10 TRAPPC14 TRIM25 TYK2 UNC13D UNC93B1 UPF1 USF2 VASP WAS WDR1 WDR81 WIPF1 XAB2 XPO6 ZC3H12A ZDHHC5 ZNF592 ZNF710
